GO term: aerobic electron transport chain
Species: Xenopus tropicalis
Database: Gene Ontology annotations
Description: A process in which a series of electron carriers operate together to transfer electrons from donors such as NADH and FADH2 to oxygen to generate a transmembrane electrochemical gradient.
Identifier: GO:0019646
Parent terms: is a aerobic respiration; is a respiratory electron transport chain; part of oxidative phosphorylation
Child terms with annotated genes: mitochondrial electron transport, NADH to ubiquinone (16); mitochondrial electron transport, succinate to ubiquinone (4); mitochondrial electron transport, ubiquinol to cytochrome c (9); mitochondrial electron transport, cytochrome c to oxygen (18)
Aspect: biological process
Evidence codes: IEA electronic annotation

Genes annotated directly (1):
- mt-co3: acts upstream of or within, IEA

Further genes annotated to more specific terms (45):
- ndufb9 (NADH:ubiquinone oxidoreductase subunit B9)
- sdhc (succinate dehydrogenase complex subunit C)
- sdha (succinate dehydrogenase complex subunit A, flavoprotein (Fp))
- ndufv2 (NADH:ubiquinone oxidoreductase core subunit V2)
- ndufa7 (NADH:ubiquinone oxidoreductase subunit A7)
- cox7a2 (cytochrome c oxidase subunit 7A2)
- uqcr11 (ubiquinol-cytochrome c reductase, complex III subunit XI)
- XB5730115 (uncharacterized XB5730115)
- ndufa11 (NADH:ubiquinone oxidoreductase subunit A11)
- cox7a1 (cytochrome c oxidase subunit 7A1)
- cox5a (cytochrome c oxidase subunit Va)
- cox4i1 (cytochrome c oxidase subunit IV isoform 1)
- cyc1 (cytochrome c-1)
- cox6cl (cytochrome c oxidase subunit 6C like)
- cox6a2 (cytochrome c oxidase subunit VIa polypeptide 2)
- ndufs8 (NADH:ubiquinone oxidoreductase core subunit S8)
- sdhd (succinate dehydrogenase complex subunit D, integral membrane protein)
- ndufv1 (NADH:ubiquinone oxidoreductase core subunit V1)
- cox6c (cytochrome c oxidase subunit VIc)
- cox7a2l (cytochrome c oxidase subunit VIIa polypeptide 2 like)
- ndufb8 (NADH:ubiquinone oxidoreductase subunit B8)
- uqcrh (ubiquinol-cytochrome c reductase hinge protein)
- ndufs2 (NADH:ubiquinone oxidoreductase core subunit S2)
- ndufc2 (NADH:ubiquinone oxidoreductase subunit C2)
- cycs (cytochrome c, somatic)
- uqcrfs1 (ubiquinol-cytochrome c reductase, Rieske iron-sulfur polypeptide 1)
- ndufaf1 (NADH:ubiquinone oxidoreductase complex assembly factor 1)
- mt-cyb
- cox4i2 (cytochrome c oxidase subunit 4I2)
- LOC100127750 (cytochrome c oxidase subunit 4 isoform 1, mitochondrial)
- me1 (malic enzyme 1, NADP(+)-dependent, cytosolic)
- ndufa10 (NADH:ubiquinone oxidoreductase subunit A10)
- ndufa8 (NADH:ubiquinone oxidoreductase subunit A8)
- cox5b.2 (cytochrome c oxidase subunit Vb, gene 2)
- cox7c (cytochrome c oxidase subunit VIIc)
- uqcrb (ubiquinol-cytochrome c reductase binding protein)
- mt-nd2
- cox6a1 (cytochrome c oxidase subunit 6A1)
- uqcr10 (ubiquinol-cytochrome c reductase, complex III subunit X)
- ndufs6 (NADH:ubiquinone oxidoreductase subunit S6)
- cox7b (cytochrome c oxidase subunit VIIb)
- cox5b (cytochrome c oxidase subunit Vb, gene 1)
- ndufb6 (NADH:ubiquinone oxidoreductase subunit B6)
- sdhaf2 (succinate dehydrogenase complex assembly factor 2)
- uqcrq (ubiquinol-cytochrome c reductase complex III subunit VII)
